Organism: Homo sapiens
Source: Harmonizome dataset HMDB Metabolites of Enzymes
Set type: metabolite
Association: protein-metabolite associations by manual literature curation
Measurement: association by literature curation

Genes (34):
CES1, P4HB, PNLIPRP1, APOA1, CPT1B, PNPLA4, DGAT1, DGAT2, APOC3, MGLL, PNLIPRP2, SLC27A1, APOA4, APOB, CETP, MOGAT2, LPL, CPT2, APOE, CD36, LIPA, MOGAT1, PNPLA3, LIPF, CPT1A,
APOA5, MOGAT3, LIPE, MTTP, PNLIP, CEL, LIPG, LIPC, PLB1

Gene set: TG(20:4(8Z,11Z,14Z,17Z)/18:1(9Z)/20:5(5Z,8Z,11Z,14Z,17Z))
Link: http://www.hmdb.ca/metabolites/HMDB55587
